Glial cell line-derived neurotrophic factor (GDNF)
Therapeutic Target Database, clinical trial target

Gene: GDNF
Synonyms: hGDNF; Glial cell linederived neurotrophic factor; Astrocytederived trophic factor; Astrocyte-derived trophic factor; ATF
Class: Growth factor
Function: Neurotrophic factor that enhances survival and morphological differentiation of dopaminergic neurons and increases their high-affinity dopamine uptake.

Drugs by highest clinical status
Phase 1/2: Liatermin (modulator)
